GO term: response to fatty acid
Species: Macaca mulatta
Database: Gene Ontology annotations
Description: Any process that results in a change in state or activity of a cell or an organism (in terms of movement, secretion, enzyme production, gene expression, etc.) as a result of a fatty acid stimulus.
Identifier: GO:0070542
Parent terms: is a response to lipid; is a response to oxygen-containing compound
Child terms with annotated genes: response to jasmonic acid (2); response to oleic acid (1); response to linoleic acid (1); cellular response to fatty acid (16); response to arachidonate (2); response to ionomycin (1)
Aspect: biological process
Evidence codes: IBA biological aspect of ancestor; IEA electronic annotation; ISS sequence or structural similarity

Genes annotated directly (5):
- CD36 (CD36 molecule): involved in, IEA
- FFAR1 (free fatty acid receptor 1): involved in, IBA; IEA
- FOXO3 (forkhead box O3): involved in, IEA
- ILDR1 (immunoglobulin like domain containing receptor 1): involved in, IEA
- SOX9 (SRY-box transcription factor 9): involved in, IEA; ISS

Further genes annotated to more specific terms (16):
- PDK4 (pyruvate dehydrogenase kinase 4)
- ZC3H12A (zinc finger CCCH-type containing 12A)
- PID1 (phosphotyrosine interaction domain containing 1)
- AKR1C1 (aldo-keto reductase family 1, member C1 (dihydrodiol dehydrogenase 1; 20-alpha (3-alpha)-hydroxysteroid dehydrogenase))
- LPL (lipoprotein lipase)
- FFAR2 (free fatty acid receptor 2)
- KCNK4 (potassium two pore domain channel subfamily K member 4)
- UCP1 (uncoupling protein 1)
- PDK3 (pyruvate dehydrogenase kinase 3)
- KCNK10 (potassium two pore domain channel subfamily K member 10)
- OR51E2 (olfactory receptor, family 51, subfamily E, member 2)
- DGAT2 (diacylglycerol O-acyltransferase 2)
- LOC708732 (free fatty acid receptor 3)
- LOC711440 (aldo-keto reductase family 1 member C3)
- LDLR (low density lipoprotein receptor)
- NR1H4 (nuclear receptor subfamily 1 group H member 4)
